Phenotype: intestine dark
Species: Caenorhabditis elegans
Database: WormBase phenotype annotations
Description: Animals exhibit variations in the accumulation or expression of biochromes or any other substances that decrease the transparency/translucency of the intestine.
Identifier: WBPhenotype:0000294
Parent terms: is a alimentary system pigmentation variant

Genes whose perturbation gives this phenotype (11):
- egl-4 (cGMP-dependent protein kinase;cGMP-dependent protein kinase egl-4): (allele) WBPaper00004310
- hlh-29 (BHLH domain-containing protein): (RNAi) WBPaper00029063
- hlh-28 (BHLH domain-containing protein): (RNAi) WBPaper00029063
- daf-15 (Raptor N-terminal CASPase-like domain-containing protein): (allele) WBPaper00001035
- daf-1 (Cell surface receptor daf-1): (allele) WB:WBVar00088549
- gpla-1 (Bursicon): (allele) WBPaper00035174
- hsp-4 (Endoplasmic reticulum chaperone BiP homolog;Heat shock 70 kDa protein D): (allele) WBPaper00033126
- daf-8 (Smad protein daf-8): (allele) WB:WBVar00088573
- daf-14 (Smad-related protein daf-14): (allele) WB:WBVar00088567
- ire-1 (Serine/threonine-protein kinase;non-specific serine/threonine protein kinase): (allele) WBPaper00033126
- daf-7 (Dauer larva development regulatory growth factor daf-7): (allele) WB:WBVar00143951
